Set: Aichi virus 1 VP3
Species: Homo sapiens
Database: Enrichr library Virus-Host PPI P-HIPSTer 2020
Set type: human proteins that interact, or are predicted to interact, with a virus or viral protein
Resource: http://phipster.org/

Genes (24):
ITGA4, STAT3, ATP1B1, YWHAH, GRB2, CD8A, ICAM1, STAT1, SUMO2, SRC, YWHAZ, YWHAQ, SFN, EP300, FN1, YWHAE, YWHAG, ATM, VCAM1, YWHAB, CD55, NPM1, ACBD3, APP
